Organism: Homo sapiens
Source: ChEA3 tissue library, colon
Content: genes co-expressed with the factor in samples of this tissue

Co-expressed genes (300):
TRAM1, RAB1A, CD44, PTP4A2, LEPROT, PICALM, ITGA8, SYPL2, SEC63, FSTL1, SLAIN2, TCF21, TMEM131, ACTR2, FILIP1L, PLAT, NT5C2, BACE1, ANTXR1, GCLM, CDC50A, PCDH18, PCSK6, PTP4A1, OPN3,
ZC3H7A, SH3GLB1, LHFPL6, HIGD1AP11, F3, TAB2, P3H2, COL12A1, BMP2, ACVR1, GLT8D2, COL1A2, COLEC10, LPAR1, ADAMTS19, ZMIZ1, UBXN4, NUS1, ADAMTS5, GPR176, ANKHD1-EIF4EBP3, LYPD1, FAM20C, DRAM1, SEPTIN2,
PDCD1LG2, IGFBP7, NCKAP5, TPM4, TRAM2, MPZL1, CREBL2, CSGALNACT2, PAMR1, MMP2, WNT5B, STMN1P2, TGOLN2, LRRC15, LCE2A, NDST1, CTA-253N17.1, RDH10, ACTR3, MGARP, PPTC7, PITPNA, SGCB, SOS1, LAPTM4A,
ZC3H12C, PDGFRA, ZFP91, ZFAND3, ATP2C1, NFKB1, RTL3, SPARC, ATP2A2, RBPJ, PPP2CB, NETO1, OLR1, TRPA1, ANXA5, EFR3A, DYNC1I2, PAPSS2, ZDHHC5, ALPK2, DNAJC19P5, PATL1, HEG1, IL13RA1, RAC1,
FNDC3A, COL4A6, KDELR2, EEIG2, RP11-736N17.9, C6orf89, MCU, LOXL2, AC004129.7, PTPN21, RSU1, PSG5, PAK2, PAFAH1B1, VAT1L, EFCAB14, UBE2J1, PCYT1A, SEPTIN8, CREB3L2, IGFBP5, SEC24A, WIPI1, MAPK6, ITGB1,
RAB5B, RIPOR3, WNT5A, AIDA, AHCYL1, ABCC4, MRC2, B4GALT1, WDR26, TP53I11, NSG1, OR7E7P, FOXL1, SNX19, RNF11, ERLEC1, CAPN2, SLC23A2, TFG, STOM, RRAS2, UBP1, OGFRL1, THSD4, HIVEP1,
SEC24D, TBX2, SPRED2, SMG7, RAB5A, SEC24B, SELENOF, SACM1L, CCNYL1, CCNI, TNFRSF11B, COL1A1, AC007387.2, TMTC1, LOC102723475, EFEMP2, BDKRB2, RAP2C, BICRAL, NPTN, HEBP1, EDEM1, EIF4G3, VAMP4, ENTPD4,
TMEM119, DKK3, FOXF2, LRRFIP1, SYDE1, FIBIN, BIRC2, CHRM2, ERAP1, LHFPL2, RFTN1, CD274, CHL1, STK32B, PRRX2, CALM2, BDKRB1, MRAS, PTPN9, PEA15, VPS36, FAM120A, RP11-730A19.9, OSMR, TWSG1,
HBBP1, CLINT1, GNAQ, TBC1D9, PHKB, LRRC17, WFDC1, TIMP2, RECK, ATRN, PLPP4, OLFML1, CHMP3, CKAP4, RIMOC1, TBC1D20, SERINC3, MED14, UBTD2, ERP44, COL11A1, DDAH1, AC108463.2, TMEM39A, CTD-3018O17.5,
PDCD6IP, CD248, UBLCP1, OSBPL11, KLF3, TSPYL5, WDR1, ARSI, WWC2, C2CD5, LCE2B, LUZP1, PGRMC2, VAMP7, ARL1, SNX9, LCE4A, MT-CO1, GLIS3, FLT1, ST3GAL5, FNIP2, PRKAA1, RP11-298A10.2, ARHGAP42,
EXT1, PDIA3, UBE2Z, RBMS2, MT-ND5, MT-ND4, TMED7, UBE2D3, MAP4K3, GFRA1, ATF7, CHAC1, ATP2B1, RP11-686D22.3, USP12, IL1R1, MATN3, WAC, PDE1C, KMT2E, ECM1, IL1A, HSPA2, ATXN1L, BCL2L2,
FBXO11, CTD-2228K2.1, DIPK1A, NCOA3, IGDCC4, WI2-1896O14.1, YWHAB, ALCAM, SLC35D1, ZSWIM6, MICAL2, EPB41L2, PABPC1, DEGS1, TMEM50A, ITPRIPL2, ANKH, BMERB1, SH3D19, OXSR1, GALNT10, SNX18, HSPA5, IL1B, ADRA1D

Transcription factor: NFE2L2 (NFE2 like bZIP transcription factor 2)
